peptidyl-prolyl cis-trans isomerase activity
Rattus norvegicus, Gene Ontology annotations

Catalysis of the reaction: peptidyl-proline (omega=180) = peptidyl-proline (omega=0).

Identifier: GO:0003755
Synonyms: cis-trans proline isomerase activity
Parent terms: is a cis-trans isomerase activity; is a catalytic activity, acting on a protein
Aspect: molecular function
Evidence codes: IBA biological aspect of ancestor; IDA direct assay; IEA electronic annotation; ISO sequence orthology; ISS sequence or structural similarity

Genes annotated directly (7):
- Fkbp10 (FKBP prolyl isomerase 10): enables, IEA; IBA; ISO
- Fkbp1b (FKBP prolyl isomerase 1B): enables, IEA; IBA; ISO
- Fkbp5 (FKBP prolyl isomerase 5): enables, IEA; ISS; ISO
- Ppid (peptidylprolyl isomerase D): enables, IDA PMID:12077116; IEA; ISS; IBA; 1 more
- Ppif (peptidylprolyl isomerase F): enables, IDA PMID:15233627; IDA PMID:1599421; IEA; ISS; 2 more
- Ppig (peptidylprolyl isomerase G): enables, IDA PMID:9525923; IEA; IBA; ISO
- Ppwd1 (peptidylprolyl isomerase domain and WD repeat containing 1): enables, IEA; IBA; ISO

Genes annotated directly: enables, IEA; ISO (8):
Ppic Nktr Aip Fkbp14 Pin1 Ppie Ppil1 Ppih

Genes annotated directly: enables, IEA (12):
- Ptpa (protein phosphatase 2 phosphatase activator)
- LOC134479421 (RING-type E3 ubiquitin-protein ligase PPIL2-like)
- LOC100911252 (peptidyl-prolyl cis-trans isomerase A-like)
- LOC134479420 (RING-type E3 ubiquitin-protein ligase PPIL2-like)
- Fkbp8 (FKBP prolyl isomerase 8)
- Fkbp7 (FKBP prolyl isomerase 7)
- Aipl1 (AIP like 1 HSP90 co-chaperone)
- Ppil4 (peptidylprolyl isomerase like 4)
- LOC134479414 (RING-type E3 ubiquitin-protein ligase PPIL2-like)
- Fkbp2 (FKBP prolyl isomerase 2)
- Pin4 (peptidylprolyl cis/trans isomerase, NIMA-interacting 4)
- Fkbp3 (FKBP prolyl isomerase 3)

Genes annotated directly: enables, IEA; IBA (8):
- Fkbp9 (FKBP prolyl isomerase 9)
- ENSRNOG00000065084
- Ppial4g (peptidylprolyl isomerase A like 4G)
- Ppidl1 (peptidylprolyl isomerase D-like 1)
- Fkbp11 (FKBP prolyl isomerase 11)
- ENSRNOG00000068575
- ENSRNOG00000068459
- Ppil3 (peptidylprolyl isomerase like 3)

Genes annotated directly: enables, IEA; ISS; IBA; ISO (5):
Fkbp1a Ppib Ppial4d Fkbp4 Ppia

Shown not to apply (6):
- Cwc27 (CWC27 spliceosome associated cyclophilin): enables, ISO
- Fkbp15 (FKBP prolyl isomerase family member 15): enables, ISO
- Fkbp6 (FKBP prolyl isomerase family member 6): enables, ISS; ISO
- Ppil2 (peptidylprolyl isomerase like 2): enables, ISO
- Ppil6 (peptidylprolyl isomerase like 6): enables, ISO
- Ranbp2 (RAN binding protein 2): enables, ISO
